# SARM1

Organism: Homo sapiens
Source: miEAA, miRTarBase mature

microRNAs (10):
- hsa-miR-1295b-5p
- hsa-miR-146a-3p
- hsa-miR-1912-3p
- hsa-miR-218-5p
- hsa-miR-3130-5p
- hsa-miR-4482-5p
- hsa-miR-4539
- hsa-miR-4691-3p
- hsa-miR-4714-5p
- hsa-miR-6777-3p
